Transcription factor: JUNB (JunB proto-oncogene, AP-1 transcription factor subunit) (part 1 of 4)
Species: Homo sapiens
Database: UniBind robust binding sites
Method: ChIP-seq peaks with a well-placed motif match, within 1000 bases of a transcription start site; from most of the collection's experiments

Genes with a site, most supported first (8771):
STK40, S100A2, LMNA, LOC124905134, TRAPPC3, MIR6732, ENSG00000237352, TAGLN2, LOC124900414, RNU5A-8P, AC092803.1, AC092803.4, ENSG00000289377, VIM, LINC02709, CD59, ENSG00000284969, SLC25A45, ENSG00000289259, AC022509.4, STAT6, ENSG00000290808, ENSG00000256221, TRAJ8, TRAJ7,
AL133313.1, TNFRSF12A, CLDN6, AC010333.3, LINC03146, SEPTIN9, AC100791.1, ENSG00000262001, AC005256.1, YJU2B, ERCC1, EMP3, SPRED2, AL161937.1, LINC01275, ENSG00000237945, CLDN14-AS1, ENSG00000289221, MYH9, TBC1D22A, ENSG00000228242, ENSG00000290044, COL7A1, GBE1, RNU6-821P,
TLR6, ENSG00000248884, AC123595.1, AC123595.2, ENSG00000288758, MIR4645, ENSG00000231881, LAMA2, AL627422.2, MICALL2, ENSG00000225981, CREB5, CHILL1, MSANTD3, GSN, AL513122.2, LOC124900275, Y_RNA, SH2D5, AL663074.1, RNU5D-1, F3, ENSG00000288736, DNM3, ABL2,
ENSG00000227925, CAPN2, LINC01348, AL513303.1, RN7SKP241, ENSG00000225652, FANK1-AS1, PHLDA2, ENSG00000289518, ENSG00000289919, AC124276.1, ALKBH3-AS1, AC087521.3, FOSL1, PDE2A-AS1, TRIM29, ENSG00000255968, AC008083.2, TUBA1C, ENSG00000258101, KRT8, LOC105369908, PRECSIT, MIDEAS, AL158800.1,
LOC105370777, ISG20, RN7SL346P, ENSG00000283421, ADGRG1, ENSG00000260851, ENSG00000260156, SLFN12, NR1D1, Metazoa_SRP, DLGAP1-AS6, GNAL, AP005137.2, ENSG00000267101, ENSG00000266304, ENSG00000289543, AC010327.5, AC010327.7, CCDC121, GPN1, FOSL2, EVA1A-AS, AC017002.6, PAX8, AC068282.2,
PTPRN, MIR4439, ENSG00000279164, LINC01270, MIR4756, ZNRF3-AS1, Z82244.2, MICALL1, AC099541.1, AC079382.2, WDR1, LINC02265, EIF4E, LOC101927259, AC078850.2, DDX60L, MIR4276, ACSL1, LUCAT1, VTRNA1-2, SYNPO, LOC105377730, LOC105374971, ENSG00000225914, LINC01564,
CD109, CD109-AS1, ENSG00000234147, SUN1, DAGLB, LINC02577, CTSB, MIR3926-1, MIR3926-2, RNU6ATAC32P, RDH10-AS1, AP001208.1, ENSG00000253669, ENSG00000253227, RN7SL329P, TRIB1, PVT1, PLEC, GLDC, LURAP1L-AS1, ENSG00000289123, ZNF169, AKNA, AL359636.1, AL359636.2,
ENSG00000289870, DHRS3, AC254633.1, ENSG00000288927, MAP7D1, AL591742.2, ENSG00000238279, IL6R, AL360006.1, AL161640.1, LINC00184, ENSG00000258082, ENKUR, AC022387.2, ITPRIP, SLC3A2, PPP1R14B, PPP1R14B-AS1, PPP2R5B, CLCF1, ENSG00000256514, AP003419.3, EPS8, LINC00941, HDAC7,
LOC390332, BEST3, AC011601.1, LINC01619, AC089983.2, TXNRD1-AS1, WSB2, PARP4, TEX26-AS2, ADPRHL1, SEPTIN7P1, AL163953.1, AC127522.1, RHBDF1, AC087190.2, BMERB1, ABCA15P, COTL1, ANKRD11, ANKRD11-AS2, PMP22, AC005703.2, SACK1G, MAP2K3, RFFL,
ENSG00000227036, RNA5SP448, C1QTNF1-AS1, TUBB6, RNU6-316P, AC027097.2, NEDD4L, ENSG00000264116, ATP8B3, GNA15-DT, ENSG00000290068, PTPRH, AC012065.1, LINC03063, ENSG00000239332, LOC105369165, RTN4, DHRS9, LINC00607, BFSP1, HM13-AS1, RNU6ATAC38P, ZNF217, ENSG00000289445, ABCG1,
PDXK, MAFF, HRH1, VGLL4, ANKRD28, LOC124906232, RNU6-488P, ENSG00000289351, LINC00880, B3GNT5, TM4SF19, ENSG00000273331, RPL37P14, RNA5SP160, AGA-DT, AC122719.3, AC008875.3, TNPO1, MEF2C, MCTP1, VTRNA1-1, ENSG00000292256, NDST1, AL033381.2, ADGRF4,
LOC128092246, IBTK, LINC02541, AL355881.1, TNFAIP3, ENSG00000236591, LINC02901, ENSG00000223485, ENSG00000244167, KPNA7, MUC12-AS1, LINC01392, RHOBTB2, AC022034.4, KLF10, ENSG00000251003, ENSG00000280326, LY6K, AL133477.3, PTPA, AL161785.2, LINC01503, SRPX2, IKBKG, FOXJ3,
AL603840.1, AL353651.1, S100A3, S100A4, LAMC1, ENSG00000232296, LOC124904546, ENSG00000224436, RN7SL299P, ITGB1-DT, ENSG00000277981, RN7SL284P, ENSG00000271880, ENSG00000272734, AL136982.7, SLC25A28, ENSG00000260475, PKP3, DENND2B, LINC02742, ENSG00000255443, CELF1, RN7SKP192, ALDH3B1, TENM4-AS1,
YAP1, MIR100HG, LINC02098, AC005912.2, SLC2A14, ENSG00000290484, GABARAPL1, ENSG00000257906, KRT80, ENSG00000258179, VHRT, ENSG00000289852, TRAV13-2, ENSG00000258537, AL049775.3, AL049839.3, ENSG00000258793, SNORD114-28, SNORD114-27, LOC105376713, LOC124900354, RPS13P8, ENSG00000273721, LOC124903523, UBALD1,
NPIPB8, ENSG00000284685, ENSG00000198106, ENSG00000289029, ENSG00000246898, LINC01572, CAMKK1, GAS7, KRTAP2-3, AC015936.2, ENSG00000267446, AC018521.3, ENSG00000263798, SPOP, AC006947.1, MGAT5B, ENSG00000267737, RN7SL454P, AP000864.1, AC106037.3, TTC39C, LINC01910, AC015819.2, ENSG00000275827, FSTL3,
CCDC159, IQCN, GDF15, ROCK2, LINC01914, AC009236.1, AC092675.1, FHL2, LYPD1, ZEB2, ZEB2-AS1, ENSG00000275372, SCYGR1, ENSG00000274949, AL158042.1, ENSG00000288555, MIR99AHG, AP001596.1, RUNX1-AS1, IGLV3-22, ENSG00000273272, ENSG00000289947, TGFBR2, KLHL25P1, SPATA12,
RN7SL418P, ENSG00000239455, AC026341.1, TM4SF4, AC061708.1, LINC02015, ENSG00000250634, UGT2B7, CXCL8, PRKG2-AS1, RXFP1, LINC01513, AC026785.3, IL31RA, ANKRD55-AS1, HEXB, ST13P12, MIR583, SNCAIP-AS3, SLC22A4, ENSG00000287067, CTNNA1, CTNNA1-AS1, LARP1, HAVCR1,
AC091820.2, ENSG00000230438, TFAP2A-AS2, GFOD1, BRD2, AL645941.1, PTP4A1, AL135905.1, LOC128125822, SCAT8, LINC02542, RNU6-117P, MIR587, AL445307.1, ENSG00000227014, AC008080.3, UPP1, RNU6-863P, EIF4EP4, SRI, ZKSCAN1, CAV2-DT, LINC00513, ZYX, FAM131B-AS2,
AC105206.1, AC105046.2, CLU, AC087623.3, LINC03042, ENSG00000289853, ENSG00000233858, DNAJC5B, STAU2-AS1, ENSG00000254182, PCAT2, LOC124900268, SLC45A4, AL137071.1, PDCD1LG2, ENSG00000287287, ENSG00000289159, TMC1, PHF19, NIBAN2, STXBP1, AC003685.1, TBL1X, HMGN1P33, KLHL4,
LINC02243, ENO1, ENO1-AS1, AGTRAP, WASF2, PHACTR4, AC099791.3, ENSG00000234784, MIR760, AHCYL1, LINC02884, ENSG00000244619, S100A12, S100A16, ENSG00000228917, ENSG00000237074, ATF3, ENSG00000224727, ENSG00000233117, MANCR, ENSG00000242147, CD151, AC051649.1, PPFIBP2, LOC102723575,
ENSG00000270868, POGLUT3, GRAMD1B, EMP1, AC007655.1, KRT18, IGFBP6, ENSG00000215483, RN7SKP2, ENSG00000289204, AC004817.3, ENSG00000280362, ENSG00000187812, ENSG00000291009, ENSG00000279235, AC015660.5, SSTR5, SSTR5-AS1, AC009093.6, AC009139.1, PKD1L2, TUBB3, AC092143.2, MIR1288, MFAP4,
SPECC1, PLEKHM1, DTNA, DPP9, ENSG00000273654, ENSG00000280023, AC026803.2, AC092839.2, ENSG00000213148, HECW2-AS1, ENSG00000223725, TNS1, DNAJB2, DAW1, ENSG00000183514, ENSG00000226580, AF124730.1, TXNRD2, AC244250.1, ENSG00000253822, ENSG00000249590, ARPP21-AS1, CADM2, ENSG00000241257, LOC105374088,
AC097105.1, ENSG00000279320, ARL14, IGF2BP2, ENSG00000214145, SLC2A9-AS1, ANXA3, GPAT3, SGMS2, ENSG00000243280, ENSG00000287226, ENSG00000279450, LOC124900637, OXCT1, LOC105378998, LOC105379158, MARCHF3, SH3RF2, GRXCR2, CAP2, ENSG00000288879, RNU6-1106P, LINC03002, ENSG00000237499, ENSG00000226445,
MIR4648, AC006482.1, DDC-AS1, ENSG00000243193, ENSG00000228700, ENSG00000270729, ENSG00000253257, AP006248.6, CSGALNACT1-AS1, LINC01111, SYBU, AC135166.1, DENND3-AS1, AL807757.2, AL157829.1, RXRA, MIR4669, MIR3978, LONRF3, FUNDC2, ENSG00000238290, EIF2S3P1, ENSG00000290851, SFN, LINC01778,
LINC01767, PDZK1, RPS27AP6, ENSG00000271680, AL023754.2, LOC102723834, AL160408.4, B3GALNT2, ANK3, AL592430.2, DNMBP, TACC2, STX3, AP001363.2, MIR6860, FADD, LOC105369558, RPS20P29, ENSG00000229899, DDIT3, LOC128125814, LINC02882, AC138123.1, LINC02410, RPS20P31,
AC084018.2, LOC105370047, ENSG00000258711, AL132796.2, ENSG00000258404, LINC00239, CYFIP1, GABRB3, AC012409.4, ENSG00000262097, USP31, AC092140.1, LOC388282, ALOXE3, ENSG00000279567, ENSG00000289867, ENSG00000278999, AC026803.1, LINC01913, AC008063.2, ENSG00000213962, AC006460.1, STAT4-AS1, CFLAR, ENSG00000229647,
DNPEP, TM4SF20, SRXN1, AL121583.1, TRPC4AP, AJ009632.2, LOC105372988, POLR2F-AS1, ENSG00000252409, P4HTM, LOC124909376, ENSG00000285685, LINC02026, FAM86EP, ENSG00000253917, LINC02380, CXCL2, ENSG00000289241, C4orf51, SH3D19, ENSG00000250771, PSME2P3, RAI14, OSMR, ENSG00000249740,
NIM1K, AC008676.1, AC008429.3, TGILR, AL160400.1, KCTD20, PXT1, DST, PRIM2, LINC02532, ENSG00000217041, EZR, EZR-AS1, ENSG00000287656, IGF2BP3, ENSG00000290729, ENSG00000233491, ENSG00000278388, IFRD1, LOC128031837, ENSG00000288640, ENSG00000279086, ENSG00000224897, CPA4, LINC-PINT,
CREB3L2-AS1, AC087269.3, ENSG00000248538, AC111149.2, ENSG00000253819, MROH1, LOC100130801, ENSG00000234502, CSF2RA, ASB9, AL592164.2, WDR45, ENSG00000288053, CLDN2, RAB39B, ACOT7, CAMTA1, ENSG00000237436, NEXN-AS1, SPATA1, GNG5, TMIGD3, MCL1, ENSG00000289103, CRABP2,
LOC101928264, F11R, GS1-204I12.4, LINC02608, AKR1C3, SVIL, MIR3611, RNU6ATAC11P, AL133551.1, RPS12P17, C10orf90, AC044839.2, IL18, AC005293.1, DENND5B, HOXC10, ENSG00000251151, ENSG00000273049, ENSG00000278400, ENSG00000257725, NUAK1, ALOX5AP, ELF1, AL352984.1, ENSG00000258503,
KTN1, RBM25, ENSG00000258813, AC013451.2, LINC02288, LOC124903417, LOC124903420, SNORD114-23, SNORD114-22, SNORD114-21, EIF5, ENSG00000291313, SMAD3, AC104758.2, RNU7-195P, UNKL, SLC7A6, AC126696.1, AC004231.3, TEX2, SLC16A3, ENSG00000263682, AC090409.1, MIDN, ENSG00000267685,
MYADM, ENSG00000237753, LOC128706665, ENSG00000159216, ITGB2, BHLHE40, CIDEC, ALCAM, PHLDB2, GPR87, AC069213.1, RBPJ, LIMCH1, LOC105377366, AC074194.1, EGFLAM-AS5, ENSG00000188850, LINC02057, ADGRV1, ARL14EPL, TGFBI, AC008703.1, LINC01485, ENSG00000248996, ENSG00000219993,
ENSG00000289863, PSORS1C1, FKBP5, LINC01013, AHI1, AHI1-DT, ENSG00000218996, TMEM184A, ENSG00000251802, RNU6-1136P, MET, LINC02984, ENSG00000253395, TMEM65, JAK2, ENSG00000270954, ZXDB, CLCN6, MTHFR, EPHA2, ENSG00000227959, SLC9A1, SNX27, CD55, ENSG00000235182,
ENSG00000236420, ARHGAP21, ANKRD1, LOC124902629, ENSG00000255400, RCN1, YPEL4, RPS2P37, ENSG00000290057, ENSG00000289883, ENSG00000290061, AC022509.3, FGD4, CD63, CD63-AS1, SSR1P2, AL355112.1, EVL, SPATA41, AL023881.1, PLEKHG4, BCAR1, OSGIN1, VPS9D1, MIR548H3,
AC018521.2, APOH, MYO15B, SAP30BP-AS1, BAIAP2, ENSG00000177337, SERPINB8, LOC105372165, ENSG00000288704, AXL, DMPK, SLC1A5, NPAS1, MIR3190, MIR3191, TPRX2, PPP1R15A, AC062037.3, CYTOR, ENSG00000284879, MIR4435-2HG, RNU4ATAC, ENSG00000265451, GPR39, NFE2L2,
ENSG00000234663, ENSG00000233868, AC062015.1, PRNP, HNF4A-AS1, RIPOR3-AS1, EDN3, AP001053.1, LINC01638, TNRC6B, TMEM156, N4BP2, ENSG00000205794, RHOH, CHRNA9, ENSG00000284968, LINC02945, AC097372.1, PALLD, AC012055.1, FGF1, RNU6-588P, LINC01366, ENSG00000288615, Z99289.2,
ENSG00000280155, AC005050.3, CAV1, RNU6-323P, HGSNAT, NACA4P, HAS2-AS1, ENSG00000226604, RNU6-800P, CMC4, ENSG00000288258, LOC107984928, RCC1, AC092265.1, ZNF362, IL6R-AS1, ENSG00000288835, ENSG00000223847, ENSG00000235083, NEK2, NEK2-DT, ENSG00000282718, ENSG00000228437, ENSG00000270811, NEBL,
ENSG00000231920, ARID5B, JMJD1C, ENSG00000279406, FAM24B-CUZD1, KCNQ1-AS1, MIR3973, TSKU, CENATAC, RPL37AP9, ENSG00000257649, ITGA5, TXNRD1, AL354811.2, CCDC198, AL049775.2, AC013356.3, ENSG00000280265, VPS35L, CHD9NB, ACADVL, DLG4, AC118755.1, ENSG00000262681, ENSG00000248807,
ETV4, CUEDC1, AC064805.1, H3-3B, CYTH1, NPLOC4, ENSG00000289845, CEACAM16-AS1, AC099344.2, ENSG00000231747, HECW2, CASP8, ABCA12, AC012076.1, ENSG00000226243, CEBPB-AS1, RCAN1, ENSG00000205622, LOC124900473, APOBEC3B, LOC730668, BX539320.1, TMEM43, AC126182.3, ENSG00000275348,
TM4SF1, TM4SF1-AS1, MAP3K13, AC080129.1, RNA5SP152, FGA, CLCN3, TILRLS, ENSG00000250362, VTRNA1-3, MIR5197, LINC01470, AC110011.1, ZSCAN31, ENSG00000289467, ENSG00000290051, ENSG00000237234, ENSG00000218180, ENSG00000290029, LOC102723690, ENSG00000289851, AC006483.2, LOC100420647, CYP3A5, REPIN1,
ENSG00000270966, ENSG00000213003, RPS4XP10, LINC02855, FOCAD-AS1, RNU4-53P, ENSG00000214111, DNASE1L1, OOSP1P1, DYNLT4, BTBD19, ENSG00000290041, MAST2, GBP2, RN7SL466P, MGST3, RC3H1, RC3H1-DT, LAMB3, ENSG00000203706, HHIPL2, AL359259.1, ZMYND11, AKR1C1, U8,
LOC124900291, LINC00707, ENSG00000285988, LOC124902403, ZMIZ1, SLC67A1, OR56B1, AMPD3, ACCS, LPXN, LINC02739, ENSG00000255139, GDPD4, GAB2, MIRLET7A2, MIR3649, LTBR, ENSG00000290042, DENND5B-AS1, LIMA1, PGAM1P5, LTA4H, RNU6-927P, LNX2, ENSG00000186184,
TMTC4, ZNF219, AL136298.1, DMAC2L, AC005280.2, ENSG00000285006, STON2, BDKRB1, MIR7973-1, MIR7973-2, AC007950.2, IL16, AC115102.1, ABCC11, VN2R10P, LOC105371354, GSE1, CD68, WRAP53, TP53, ANKRD40, MSI2, GPRC5C, UNK, MIR4738,
TGIF1, AP002478.2, MYO5B, BCL2, PLEKHJ1, SF3A2, MIR6789, MFSD12, AC005786.2, ENSG00000259242, SCN1B, COQ8B, ENSG00000235497, RNU6-951P, VAMP5, MIR4435-2, PKP4-AS1, CHN1, ENSG00000288732, AC114812.2, MIR4440, LINC01433, AL133396.2, DSTN, AL157413.1,
CHEK2, NEK10, RPL24, ENSG00000244119, ENSG00000242770, AC112482.2, ZBTB38, LEKR1, LPP, ENSG00000251312, ENSG00000229204, SPATA4, RNA5SP180, RNU6-524P, FNIP1, ENSG00000273217, ENSG00000279584, MIR3936, AC106791.2, LINC01932, LINC01847, PRR7, ENSG00000246334, EDN1, MDC1,
TUBB, BICRAL, MAD2L1BP, ENSG00000279659, AGR2, MIR4653, LOC101929470, ANK1, ENSG00000289514, INSL4, RPL31P43, DELEC1, AL353803.4, TMSB4X, TCEANC, SNX12, AL139287.1, GPR3, SESN2, SYNC, LINC01781, S100A10, AL450992.1, RAB13, ENSG00000285641,
OR10J2P, C1orf226, AL031726.2, GLRX2, DISC1-IT1, AL133390.1, FAM107B, KIAA1217, ENSG00000234811, UBE2D1, ENSG00000280134, OLMALINC, ENSG00000289301, ABLIM1, ENSG00000234569, EDRF1-DT, ENSG00000226900, LOC124906938, P2RY6, SYTL2, SLC36A4, ENSG00000250519, BIRC3, SCNN1A, DUSP16,
AC121338.1, ENSG00000289854, ERBB3, MYL6B, AC135279.4, RASSF3-AS1, RN7SKP11, MYL2, ERP29, AC073575.2, SDSL, PSMD9, ENSG00000256950, AC069503.4, MIR5188, NAA16, RNY4P9, ABHD4, AC243965.2, ENSG00000214900, TRIM9, ENSG00000284959, AL136040.2, AC021979.2, EIF3J,
EIF3J-DT, TRIM69, USP3, BCL2A1, ENSG00000286505, ABHD2, AC013565.3, ENSG00000280163, ENSG00000260498, RAP1GAP2-AS1, AC015726.1, ENSG00000266535, STAT5B, VEZF1, ENSG00000264057, AC087289.5, SOCS3, SOCS3-DT, RNU6-567P, MAP3K10, VASP, RSPH6A, LOC93429, IL11, TMEM18,
GREB1, ENSG00000239899, LGALSL, ENSG00000223935, AAK1, TMEM127, UBXN4, AC005540.1, RPN2, PI3, RNU6-564P, AC004832.4, AC004832.5, Z82244.1, LOC124905119, CIDECP1, PPARG, AC090948.2, RARB, CSRNP1, AC092053.2, CCDC12, ENSG00000273356, ENSG00000174840, AC092418.2,
SLC35G2, SCOC, IL15, AC080188.1, TRIML2, ENSG00000250247, AC093278.2, CD14, MIR378H, LINC01011, ENSG00000219314, TDP2, ACOT13, VWA7, CFB, GCLC, LOC124901509, LOC124901409, RAET1E, AC073957.1, VOPP1, LAT2, ENSG00000231170, AC004917.1, ENSG00000004866,
CYREN, TRBV12-2, DEFB135, MIR6876, XRCC6P4, C8orf44, RPS5P5, AP001330.1, RANBP6, AL355377.4, TNC, USP9X, TIMP1, TFE3, CNEP1R1P1, ENSG00000228750, TNFRSF9, AL354956.1, UBR4, RNA5SP44, LOC107984948, TTC39A, AC096536.3, RNA5SP22, GCLM,
SLC44A3-AS1, CHI3L2, ENSG00000289593, DEDD, LRRC52-AS1, RPS2P10, SLC19A2, Z99572.1, AL078645.1, ASCL5, AC092810.3, LINC02815, PCNX2, ENSG00000251508, MAP1LC3C, HK1, LINC00857, KIF20B, AL157400.3, CACUL1, BAG3, AL589787.2, MIR6073, LDHA, ENSG00000255270,
ANO3, PRDM11, AC021573.1, CDC42BPG, RIN1, MMP10, LINC02552, PRDM10, PRDM10-DT, CNTN1, SLC38A2, SLC38A2-AS1, SLC38A4-AS1, RAPGEF3, SLC48A1, ENSG00000257531, KRT7-AS, ENSG00000257477, MMP19, MYL6, MYL6B-AS1, TBK1, CLLU1, ENSG00000266923, CIT,
GOLGA3, ENSG00000236094, LCP1, CLDN10, ENSG00000285448, SOS2, LOC124903422, ENSG00000280396, ENSG00000137843, SHC4, LINC02205, FURIN, GSPT1, ENSG00000260899, TMEM265, ENSG00000260148, RNA5SP429, MLKL, ENO3, KSR1, EVI2B, RNA5SP442, NME1-NME2, NME1, LOC101927557,
ENSG00000267764, SERPINB7, RAB3D, TMEM205, TPM4, KLF2-DT, LINC01531, CAPNS1, ENSG00000236807, LOC124900431, NKPD1, KLKP1, SBK3, RNU6-634P, ENSG00000288986, LOC105369167, LBX2, LBX2-AS1, LOC105373496, IL1R2, IL33R, RALB, LINC01823, HNMT, NMI,
SNORD70B, ENSG00000237892, LRRFIP1, AC124861.1, AL121890.5, LOC102606466, AL133331.1, SRC, SLC9A8, LINC01271, MIR155, ENSG00000156273, HSCB, RHBDD3, EWSR1, IP6K2, LOLI1, ZBTB20, PLOD2, SIAH2, ENSG00000289005, NCEH1, AC108667.2, KLHL6-AS1, ENSG00000197099,
SLC49A3, SH3TC1, CPEB2-DT, AC108471.3, SMIM14, SMIM14-DT, UGT2A3, ANKRD17, ENSG00000245322, USP53, ENSG00000178636, SLC7A11, MAST4, AK3P4, LOC105379130, ENSG00000250602, AC005355.1, PITX1-AS1, ENSG00000289702, GCNT2P1, LINC01108, H4C5, ATP6V1FP1, TFEB, EFHC1,
ENSG00000289925, ENSG00000230533, PERP, ENSG00000226193, AGPAT4, IL6, IL6-AS1, MATCAP2, CYP3A51P, TRIP6, MIR6875, PNPLA8, LOC105375501, ENSG00000290319, PRAG1, AF131216.5, ENSG00000289145, NRG1, AF279873.3, RPL34P18, ENSG00000253438, ZNF623, BNC2, ENSG00000279489, RUSC2,
ZFAND5, ENSG00000288865, LOC101927234, AGTPBP1, KLF4, PPIAP88, LCN2, PHYHD1, ENSG00000148362, GEMIN8, AL121578.3, ZNF674-AS1, ZNF674, PBDC1, DIAPH2-AS1, IL13RA1, ENSG00000232787, ISG15, ERRFI1, RERE, AL139254.3, LINC00339, LINC01635, ENSG00000289694, LYPLA2,
GALE, MIR4425, TENT5B, VAV3, ENSG00000290105, ENSG00000289141, ENSG00000285622, ENSG00000288139, RNU6-307P, ENSG00000120341, ENSG00000289432, PTGS2, ENSG00000273129, RGS2, ENSG00000226330, SLC45A3, AC244034.2, CAPN8, AKR1C2, ENSG00000238266, LINC00706, ENSG00000285845, ENSG00000279029, ENSG00000284951, AC069547.2,
ENSG00000228169, AP006621.4, KCNQ1, GALNT18, MICAL2, CYP2R1, ENSG00000290957, BBOX1, LOC101928894, AC090559.2, LINC02735, SHANK2, ENSG00000255507, RAB30, MSANTD4, RBM7, C11orf71, ENSG00000255663, PAFAH1B2, FXYD2, AP004609.1, VWA5A, ENSG00000289223, C1S, C3AR1,
AC073651.1, KIF21A, RNU6-1273P, LINC02454, ENSG00000256083, AC025423.1, HAL, ENSG00000257878, ARL1, SLC41A2, UBE2L5, SMIM2-AS1, MIR4503, AL121790.2, ENSG00000289531, PLEKHG3, ENSG00000258623, RNU6-90P, ENSG00000259712, SMAD3-AS1, EFL1, ENSG00000261549, LITAF, SNX29, NPIPB2,
AC026401.2, ZNF764, AC135050.5, CPNE2, CYB5B, ENSG00000261348, WDR59, MIR22, TRPV3, SPAG7, ENSG00000263648, ENSG00000237057, AC104564.4, DUSP14, RNA5SP441, ABCC3, MILR1, RNA5SP444, SLC25A19, MAFG, MILIP, QTGAL, ENSG00000266955, RPL23AP77, RTTN,
LOC105372180, AC022146.2, KEAP1, ENSG00000267082, MIR7974, GATAD2A, KCNN4, EML2-AS1, BBC3, RPS13P4, ENSG00000235035, RNU6-105P, CREG2, LIMS1, AC011753.2, RN7SL297P, SFT2D3, PSMD14, PSMD14-DT, ENSG00000254552, LOC124900531, LINC01960, COQ10B, NBEAL1, AC083900.1,
DIRC3, ENSG00000234193, RAB17, RAB17-DT, RN7SL672P, EEF1A2, AP001442.1, MAP3K7CL, LOC124900476, POLDIP3, RBMS3-AS2, DNASE1L3, PRICKLE2-AS3, MITF, CHMP2B, MIR4795, LOC124909412, ARHGAP31-AS1, SLC49A4, HSPBAP1, AC117383.1, ENSG00000289885, AC068985.1, KPNA4, KRT8P12,
TPRG1, ENSG00000234076, KLF17P2, RNU7-11P, GRSF1, LOC101928893, AC104063.1, TET2, RN7SL446P, LINC02236, ENSG00000250629, LINC00604, DMXL1, ENSG00000249494, LINC02863, ENSG00000288737, LNC-LBCS, CMAHP, HCG27, AL662844.4, CLIC1, HSD17B8, GLO1, LOC105375070, KILH,
EEF1A1, LINC02518, PDE7B-AS1, ENSG00000276680, FBXO5, AL080276.2, ANLN, AC007349.1, PURB, AC004854.2, AKR1B15, CALD1, FGL1, SARAF, AC044849.1, RBPMS, RBPMS-AS1, ERLIN2, LOC102723701, AC087518.1, ENSG00000253186, ENSG00000253173, CA13, ENSG00000258256, LOC101927588,
MIR1208, ENSG00000254275, MIR7848, NDRG1, SMARCA2, AL135924.2, LINC02843, CTSV, NR4A3, RN7SL30P, NUP188, DOLK, LINC02846, ENSG00000169084, ZBED1, KDM5C, ENSG00000235416, HES4, KCNAB2, KLHL21, ENSG00000232912, ENSG00000232208, MFN2, AL096840.2, AL590609.3,
XKR8, AL512288.1, LAPTM5, SPOCD1, AL356379.2, DDAH1, AC092807.2, AC092807.3, DNTTIP2, LOC124905716, EPS8L3, ENSG00000273373, ENSG00000233730, LOC105378933, AL139420.2, RNVU1-31, ECM1, SHC1, SLC50A1, LOC124904686, BCAN-AS2, IFI16, ENSG00000289484, FCRLA, FCRLB,
AL356441.1, CD247, C1orf105, Z97198.1, AL390718.1, ENSG00000232212, RO60, TMCC2, RPS6KC1, SNAP47, LYST, AKT3, ENSG00000229672, NCOA4, MYPN, PALD1, ENSG00000289592, RNU6-129P, IFIT3, AL731566.3, ENSG00000288757, ENSG00000289568, TSPAN4, AP2A2, TRIM5,
ZNF143, ZNF143-AS1, AC011092.3, LINC02547, C11orf91, ENSG00000220204, SLC39A13, ENSG00000274150, FAM111B, ENSG00000289635, FADS3, FKBP2, LOC114841035, C11orf86, KDM2A, LINC02747, PAK1, AP003680.1, RAB30-DT, MAML2, MMP7, AP000757.2, AP001267.4, AP002762.3, ROBO4,
ETS1, MIR6090, NINJ2, WNK1, CLEC2B, SPX, BICD1, BICD1-AS1, ENSG00000260943, RPAP3, ENSG00000257433, TMBIM6, SMAGP, KRT5, RAB5B, LOC124902947, SLC16A7, XPOT, MDM2, LNCOG, ENSG00000257894, PAWR, MIR5700, RIC8B, ENSG00000257545,
AC007695.1, RPL7AP60, NOS1, HSPB8, RPLP0, DENR, ENSG00000280381, ENSG00000256128, ENSG00000288767, DCLK1, SPART-AS1, KBTBD6, KBTBD6-DT, KBTBD7, ENSG00000230731, ENSG00000205105, ENSG00000261553, ENSG00000286334, IRS2, FOXA1, TTC6, LINC03033, LINC01303, LOC107984709, ZFP36L1,
LINC02274, ENSG00000289862, KLC1, ANP32AP1, ENSG00000259380, KNL1, SPTBN5, LOC105370792, RPL32P30, CYP19A1, TCF12-DT, ANXA2, MIR422A, SNX1, CIAO2A, NPTN, ENSG00000259375, LINC01585, SNORA3C, HMOX2, AC018767.1, GRIN2A, MIR365A, ENSG00000261045, IL21R,
ALDOA, AC093512.1, AC020978.6, ENSG00000279621, NFAT5, MIR1538, IST1, ENSG00000261227, LINC01227, ENSG00000289423, URAHP, SNORD118, LINC02093, SNHG29, ENSG00000277108, ENSG00000280198, SPAG5, ENSG00000227543, RAB34, CORO6, ENSG00000263370, SSH2, EFCAB5, NF1, KRTAP2-4,
KRTAP4-6, KRT15, MIR6782, SP6, TMEM100, SLC16A5, SRP68, UBALD2, SEC14L1, SNHG20, SCARNA16, MIR6516, ACTG1, ENSG00000289182, THOC1, ENSG00000263884, AC090206.1, ENSG00000280365, KDSR, KDSR-DT, ADNP2, PLPP2, ARID3A, GADD45B, LRRC8E,
CYP4F3, BABAM1, ENSG00000269307, AC092067.1, ENSG00000288731, ENSG00000289246, ZNF227, ZNF233, ZNF235, FOSB, ENSG00000269706, DNAAF3-AS1, SSC5D, AC144450.1, EIPR1, ENSG00000236008, AC093904.1, MIR3681HG, ENSG00000227938, CLIP4, SRSF7, GEMIN6, ENSG00000233891, MIR4434, ENSG00000214533,
LINC02831, SNRNP27, PCGF1, ST3GAL5, CENPNP1, AC092168.2, PLEKHB2, AC104777.1, ENSG00000226213, ACVR1, KLHL41, SATB2, SATB2-AS1, CFLAR-AS1, RNU6-474P, LOC105373854, ENSG00000233143, MIR6809, CNPPD1, RETREG2, ENSG00000290093, RNU6-107P, UGT1A7, ANKMY1, SNPH,
AL359916.1, SNAP25, ENSG00000279253, AL359555.2, LBP, ENSG00000235408, B4GALT5, BTG3-AS1, APP, GRIK1-AS3, LINC00160, DYRK1A, ENSG00000227702, ENSG00000289546, ENSG00000289564, SNRPD3, GUCD1, GGT1, ENSG00000231369, RTCB, ENSG00000287236, SUN2, RANGAP1, Z93241.1, RNU12,
LOC102723663, RNU6-454P, LINC01985, SACM1L, ENSG00000230530, UCN2, ZBED2, MYLK, EEF1A1P45, LOC101928105, ENSG00000290079, AC007953.1, MCCC1, EIF4G1, ETV5, BCL6, RNF168, CLNK, LOC124900179, WDR19, ENSG00000249207, SNORA26, DANCR, LOC107986281, MIR4449,
ENSG00000251685, ODAPH, AC073840.1, ENSG00000249262, AC104785.1, NDUFC1, NAA15, TRIM2, ETFDH, C4orf46, LINC02275, AC084871.1, MIR3945HG, LINC01093, RNU6-1079P, ENSG00000249069, ELOVL7, LOC124900212, ANKDD1B, FER, PRR16, PPP2CA, RPS13P6, SEC24A, PSD2-AS1,
GNPDA1, NR3C1, RBM27, RBM27-POU4F3, IL12B, LINC01411, ENSG00000271361, ENSG00000288612, RPS25P7, TFAP2A, H4C8, ENSG00000289447, ABT1, NEU1, PIM1, CNPY3, ENSG00000287825, ENSG00000164393, TRAF3IP2, MAP7, ENSG00000257065, STXBP5-AS1, ENSG00000285991, RPA3, ENSG00000225992,
AC020743.2, GNAI1, AC000065.2, TFPI2, ENSG00000234695, ZNF3, SERPINE1, PLOD3, ZNHIT1, ST7-OT4, ST7-AS1, ENSG00000273596, ENSG00000275359, ENSG00000277583, ENSG00000288635, LOC101928782, STMP1, DLC1, PSD3-AS1, AC107373.3, PPP2R2A, FNTA, SDCBP, AP001330.4, ENSG00000289653,
RN7SKP155, LINC00964, LOC105375743, THEM6, LNCOC1, RNU6-1327P, KDM4C, AL451137.2, C9orf72, AL589642.2, NFX1, GCNT1, RNU6-1160P, TRMO, AL499604.1, PALM2AKAP2, TRAF1, LOC613206, DNM1, CIZ1, TUBB4B, CLCN4, ELF4, LOC124905237, CLIC2,
ENSG00000270330, CTNNBIP1, KIF1B, DDI2, ENSG00000158747, LINC02596, ENSG00000283234, HNRNPR, ZNF683, RPS6KA1, RN7SL371P, RRAGC, CFAP144, MMACHC, CCDC163, PRDX1, ENSG00000227857, EFCAB14-AS1, CC2D1B, AL513218.2, ENSG00000233664, YIPF1, TTC4, AC093424.1, ENSG00000238242
